Organism: Mus musculus
Source: TFLink, small- and large-scale evidence (part 1 of 2)

Targets (5072):
Kctd15, Rnf145, Slc45a4, Mapk8ip2, Syngr4, Arpp21, Adprm, Kdm1b, Amdhd2, Dpp9, Irf2bp2, Slc18a1, Galnt1, Tfdp1, E2f1, Nfat5, Lrrfip1, Top3a, Mpdu1, Rnf139, Nudt18, Gm28042, Bsg, Katnip, Nop56,
Ift25, Tmf1, Phf21a, Cntrob, Erc1, Zfp791, Pabpc1, Homer1, Ppp2r3c, Batf2, Sf3b3, Fam222b, Bcas3, Brd4, Plppr3, Vav3, Jun, Tut4, Stk39, Fam20a, Snx4, Spred2, Timm10, Slc25a19, Txn2,
Dtwd2, Tmem129, Zmym5, Dedd, Mier2, Relch, Mob3c, Jdp2, Gm9776, Camk1, Dazap2, Serac1, Cenpl, Gtf3c1, Nans, Cenpo, Ino80, Slc35b1, Tmeff1, Wdr11, Faf1, Ubox5, Nacc1, Rabepk, Nol10,
Eif4g1, Pus7, C1galt1, Mcur1, Poldip2, Rer1, Ttc39d, Polg2, Ciao2b, Pex12, Snta1, Ndufa3, Zfp451, Cds1, Dusp19, Pex3, Msl2, Rps6kb1, Asphd1, Chrd, Slc31a1, Lrp12, Npepps, Tubgcp3, Gm20695,
Plcg1, Gnb1, Clcc1, Cul4a, Washc3, Rpl18, Cdk6, Znrf2, Ttll5, Zfand3, Dbnl, Atg3, Rufy1, Bbs7, Timm23, Hacl1, Ppard, Foxo3, Zcchc4, Rpl29, Arsk, Sin3a, Bpgm, Zfp93, Ntmt1,
Septin3, Sox8, Cct5, Vangl2, Ephx4, Grid1, Camkv, Tesk1, Leprotl1, Mrps18a, Shpk, Mthfd2l, Mapkap1, Zfp229, Acvr2a, Fam13c, Runx1t1, Dab1, Rbis, Sar1b, Atp11c, Gm9958, Akap1, Cers5, Maf1,
Rassf1, Dbt, Rtca, Sike1, Mfsd1, Vps13b, Phospho2, AY074887, Mthfr, Maskbp3, Snrpa, Thrap3, Nup37, Mapre2, Ptrh1, Vps54, Kat5, Sf3a2, Spice1, Gm9925, Klc4, Gabra2, Lrrc8b, Vti1a, Psmd5,
Pdcd2, Hps4, Slc25a29, Phyhip, Man2c1, Fancd2, Rab7, Rell2, Trim2, Zyx, Bbs9, Tmem167b, Sqor, Ccdc71, Med15, Smim10l2a, Tmsb4x, Cd99l2, Smpd2, Adcy5, Smurf2, Anks6, Rubcn, Zfp879, Jazf1,
Usp42, Wdr81, Tshz1, Lsm14b, U2af2, Galnt18, Jakmip3, Cacna1c, Chadl, Baz2b, Bcar3, Huwe1, Chtf8, Coro2b, Csrnp3, Stk25, Exoc2, Azi2, Zkscan6, Mroh5, Anks1b, Stam, Myo6, Arhgap32, Gbe1,
Ogg1, Prkcz, Rapgef2, Rrp36, Ifngr1, Lrp3, Pnp, Zfp444, Kiaa0895, Clock, B4galt3, Rtn4ip1, Ywhah, Aar2, 2310061I04Rik, Rnf11, Sec14l1, Nrde2, Mien1, Mkln1, Uhrf1, Zc3h6, Sulf2, Susd4, Med18,
Fbxl14, Cep72, Ppid, Copb1, Rbm8a, Kansl1, Trim17, Wdr26, Plpp7, Dlec1, Setd5, Mrpl33, Snx13, Emg1, Ssbp2, Gar1, Unc119, Gtf2h2, Plpp6, Zc3h15, Adam10, Wdr17, Mastl, Zfp606, Mtrex,
Hgs, Pdik1l, Fgf9, Pcbp4, Or9g20, Orc6, Eif2b1, Tnpo1, Stox2, Ddx6, Grk4, Hipk1, Gstcd, Grin2b, Ssrp1, Josd2, Tm2d2, Ctnnd2, Sec31a, Birc2, Slc5a6, Ppp3r1, Kat6a, Nlgn3, Utp4,
Tlcd3a, Rpp14, Hscb, Cnot1, Skp2, Bloc1s1, Ddx17, Sytl2, Coq4, Fen1, B3gat1, Hmgxb4, Tbc1d2, Cdkn2aip, Pgbd5, Ccdc66, Rfng, H2bc18, Runx2, Efcab14, Phb1, Tmem167, Nisch, Recql, Zfp182,
Anapc5, Lig1, Rpl13, Zbtb41, Slc26a2, Gipc2, Lpp, Mnt, Wwox, Cdk13, Fbf1, Afg1l, Aak1, Tlcd1, Vma22, Mro, Brsk1, Zfp24, Creld2, Entpd1, Rnf115, Wac, Sgk3, Mbtd1, Grpel2,
Trim23, Clpx, Bpifa2, Rgl1, Limk2, Tbrg4, Nfxl1, Hs6st3, Cd36, Pnpla7, Dnaaf5, Ppa2, Rbbp7, Kcnq5, Ring1, Htra2, Fasn, Rint1, Sox12, Ermp1, Fkbp2, Cbx6, Cdc73, Nfu1, Rap2c,
Mettl17, Phf8, Fnta, Gon7, Romo1, Foxred2, Ankrd13a, Slx4ip, Prkar1a, Sema3d, Arvcf, Pkig, Casp9, Ndfip1, Crb2, Me2, Slc44a5, Slc37a3, Aco1, Pxn, Tars2, Endov, Klc2, Glb1l, Pacrg,
Elovl5, Xntrpc, Kif4, Rpl28, Rnf224, Kpna2, Sema4a, Fnbp1l, Stx18, Mtmr4, Asxl1, Snrpa1, Dtx3, Nudt19, Safb2, Dpf2, Zdhhc4, Trim36, L3mbtl3, Dhx40, Pcyt2, Cfap54, Lsm4, Anapc15, Cep43,
Appl1, Rusc1, Ptpn1, Amz2, Cetn4, Sptan1, Agfg1, Actb, Smu1, Fam78a, Cxcl3, Oxsr1, Siah1b, Tyro3, H3c2, Inpp1, Dll1, Abhd14a, Atp2c1, Rps12, Spred1, Haus8, Slc36a4, Csnk1a1, Ankrd9,
Hdac10, Itgb3bp, Map4k4, Slc22a5, Cdk14, Snx9, Cacybp, Pigyl, Rabgef1, Cdk8, Gabbr1, Katnbl1, Arid5a, Ift20, Ddx25, Rnf31, Pacs2, Icmt, Sirt2, Abcd3, Cmpk1, Brdt, Nell1, Ubr4, Mfap1b,
Tigd5, Trappc13, Xrra1, Gtpbp3, Rab14, Ropn1l, Agpat5, Psmc3, Fcor, Sergef, Tapbp, Stpg1, Marchf4, Gpc5, Zranb1, Ftl1, Slc75a1, Eapp, Mvk, Uck2, AU040320, Fcf1, Camk4, Mapk1, Stx16,
Nat3, Htr2c, Prr14, Ndc80, Khdrbs1, Lzic, Ghr, Nfkb1, Gm10762, Tdg, Kbtbd7, Cntnap2, Nrf1, Polr2k, Gnao1, Usp48, Ly6h, Wdr75, Sipa1l3, Txndc17, Plekha5, Ap1s1, Stx4a, Yaf2, Tmem177,
Gria2, Vps11, Zbed3, Hdgf, Gtf3a, Tbr1, Gosr1, Fabp5, Zfp426, Cfap126, Kdm1a, Timm21, Srsf11, Zbtb16, Prkacb, Strbp, Sez6l, Yipf2, Ndufv3, Slc25a46, Ift122, Tex9, Cspg5, Ikzf4, Ndufs8,
Ap3m1, Mtfr1l, Tax1bp3, Rps23, Ssbp3, Stk11ip, Cnot12, N4bp3, Ccdc50, Atxn7, Erbin, Shkbp1, Zbtb2, Fam3a, Kdm6a, Lss, P4ha1, Phf6, Crem, Qrsl1, Cdk5, Ca7, Lrrc4, Larp4, Kbtbd3,
Skp1, Mindy1, Commd1b, Kdm5a, Lrrc8d, C1d, Trim46, Zfp532, Brca1, Men1, Golph3l, Hspa1b, Dph6, Rps5, Zwint, Mplkip, Hspa8, Rfx5, Htatsf1, Dpm2, Bola1, Klf7, Hltf, Adam11, Gpr3,
Ldah, Sec22c, Prdx1, Rev3l, Psme1, Tollip, Atl1, Tent4a, Plekhh3, Atf7ip, Mical2, Top3b, Cycs, Rabep2, Paox, Trmt112, Sharpin, Gne, Nif3l1, Pla2g6, Apex1, Spsb3, Lix1l, Cfap52, Eef1b2,
Mrps34, Eogt, Fcho2, Rpl21, Cox4i1, Ube2t, Slc19a1, Clec16a, Cnnm3, Trim27, Adgrb3, Bmpr1a, Lztr1, Sec22b, Cyp39a1, Mta3, Arhgef9, Cacna1h, Plekhj1, Synj1, Napa, Yme1l1, Yap1, Rps6kb2, Hps3,
Lrrc8a, Rasal2, Elmod3, Rps19, Soat1, Aifm1, Usp49, Sbf1, Fam53c, Rph3a, Psen1, Clu, Chd1, Bysl, Rmi1, Kmt2a, Smim19, Zbed6, Mat2a, Ddb1, Gpd2, Ext2, Zfp12, Zc3hav1, Tmem126a,
Hsph1, Hmgxb3, Usp10, Zrsr2-ps1, Cks1b, Mrpl12, Exosc9, Asf1a, Utp14a, Faxc, Sepsecs, Gucd1, Acbd5, Plod3, Fubp1, Dhx30, Gpr19, Phf3, Wdr4, Idua, Nudt14, Ptpa, Zfp418, Rxrb, Arhgap1,
Rbm33, Smarcb1, Ddrgk1, Rpain, Golt1b, Sell, Morc4, Fscn1, Ano1, Uck1, Nkiras2, Ypel5, Gzf1, Slc26a6, Rbl1, Ube2s, Lalba, Oxa1l, Pabir1, Fbxw17, Fundc1, Smad5, Bbs12, Kirrel3, Sfr1,
Rab11fip2, Gm43517, Scgb1b30, Mapk10, Ywhaz, Odf2l, Atpaf2, Pkd1, Dusp1, Enox1, Trps1, Vpreb1a, Yju2, Pcmtd1, Zfyve16, Marf1, Or4d1, Mapk14, Rmdn3, Mgat4b, Ovca2, Klhl32, Gdf3, Snap23, Ccnyl1,
Slco3a1, Ssh1, Arhgap42, Cdc42bpa, Otud4, Zfp493, Ears2, Vdac1, Tmem229b, Fcrla, Ark2c, Lrig3, Mettl28, Mdn1, Stk16, Rai2, Eef1akmt4, Acadsb, Dbn1, Myl4, Mrps11, Tdrkh, Hsp90ab1, Pask, Prnd,
Lemd1, Ppt1, Mms22l, Adam22, Glra1, Xtbd1, Hsd17b4, Pcgf6, Adk, Sgtb, Rab11b, Ddx49, Smarcc1, Zfp526, Ehmt2, Tektl1, Qdpr, Farsb, Lyset, Nucb1, Atl2, Pcna, Hnrnph1, Ptpn21, Thumpd3,
Akap11, Wasf1, Cntd1, Zbtb37, Tubg2, Cbx5, Tmem8b, Tmem266, Tbl3, Arhgef2, Tspan31, Fancc, Ccdc62, Wdr37, Bach1, Zfp729a, Piezo2, Yif1a, Slc25a39, Esyt2, Tbc1d14, Mpv17l, Atp8b2, Narf, Tm9sf2,
Slc25a25, Caprin1, Clip3, Mesd, Pik3r4, Peak1, Tmem168, Tgm4, Pcbp1, Kif18a, Eef1d, Cdiptos, Tenm2, Ap1ar, Nup188, Ndor1, Lypla1, Elf2, Wdr3, Pdgfa, Fam217b, Lrsam1, Rbbp5, Ppp1r3f, Klf11,
Shld2, Cand1, Jmjd6, Kcnk2, Ttc39c, Neurl2, Ythdc1, Ccnt1, Ndc1, Rbsn, Ramacl, Pign, Ikzf2, Yy2, Prkce, Ca4, BC049762, Dap3, Unkl, Krt222, Gpr156, Atxn2, Thg1l, Atg9a, Zeb1,
Acadm, Cd37, Armh4, Dhx34, Or4f14b, Ddx42, Hmbs, Szrd1, Cdk4, Dusp16, Ccdc39, Dnlz, Gria3, Yes1, Ptpn2, Xpo1, Lmtk3, Ipo4, Copb2, Mark4, Brd3, Ube2a, Cep70, Vps26c, H2ac11,
Rab2b, Nt5dc3, Pgk1, Eif4e2, Dmd, Sugp1, Abcb8, Wdsub1, Emd, Mtch1, Fank1, Prrg3, Dut, Aldoa, Vmn1r25, Phf20, Gab2, Polm, Lin7a, Coxfa4, Pcid2, Zbtb18, Etfb, Proser3, Bfar,
Pramel12, Marchf7, Naca, Kank3, Rbbp6, Nmt2, Rfx1, Snap29, Degs1, Prkci, Immt, Stk3, Megf9, Cdin1, Vat1, Cdnf, Atg16l1, Tardbp, Lrfn3, Rab11fip1, Dda1, Ap2b1, Srgap2, Rnf38, Ptbp3,
Pgap2, Zfp784, Get4, Cept1, Zfp746, Tmem201, Nt5c3, Map3k3, Rnaseh2c, Clptm1l, Tmem68, Trim41, Lyrm7, Rtn1, Kbtbd4, Gsk3b, Arrdc3, Rab5if, Camk2a, Fto, Arhgap33, Ehmt1, Fastkd1, Ift70b, Cers2,
Lyplal1, Npc2, Cramp1, Rab11fip5, Osgep, Tmed10, Tmem256, Kif15, Atg4c, Ift43, Kazald1, Spring1, Stk24, Ankrd34b, Gpr85, Ggn, Rars1, Cntnap5a, Rnf220, Slc9d1, Pwwp2a, Mkks, Socs6, Prrc2c, Pafah1b1,
Taldo1, Glod4, Ndufb11, Pnrc1, Jrkl, Mars1, Dpp8, Gal3st2c, Txndc5, Zfp664, Fam193a, Hsf4, Asap1, Ndufs3, Uggt2, Gcc1, Mrpl32, Pdss1, Zbtb8os, Nwd2, Nol8, Aven, Fgfr1, Cep350, Rgp1,
Kntc1, Pde1a, Hemk2, Spag7, Slc36a1, Rcbtb1, Jpt1, Srsf7, Agap3, Rpusd4, Snrk, Scand1, Prdm15, Atg4a, Ift70a1, Pgp, Mau2, Dusp22, Taz, Fbxl5, Tmx2, Slc38a12, Luc7l, Agpat3, Ywhab,
Pdpr, Sncaip, Arl5a, Arhgap21, Arhgef12, Kiaa0100, 2810021J22Rik, Anxa6, Armc10, H2ac20, Rab9, Vcf1, Ap1s3, Rp9, Stambpl1, Chmp3, Dnajc1, Brap, Zcchc2, Ercc5, Aldh1l1, Oaz1, Tmtc2, Trmt2a, Acad12,
Zfp322a, Srsf1, Mtcl1, Gpx4, Dnajc27, Ap5s1, Fiz1, Gabrd, Pole4, Muc5b, Fam91a1, Slco4c1, Ece2, Slc35a3, Sik2, Pkd2, Arl3, Add1, Pikfyve, Mix23, Extl2, Acly, Srgap3, Mrpl55, Klhl36,
Eif2b4, Exoc1, Mapk1ip1, Pim2, Cybc1, Sidt1, Mospd3, Srrd, Zdhhc14, Jarid2, Rccd1, Nfatc3, Metap1d, Klf3, Bag6, Dock9, Ywhae, Rplp1, Srsf5, Plk2, Gba2, Tulp4, Unc80, Ppil3, Mycn,
Irf3, Chd8, Schip1, Camsap2, Zswim7, Large1, Emc9, Plekhf2, Xpnpep1, Hp1bp3, Trpc6, Rabggtb, Tchp, Gen1, Gnas, Uros, Tnks2, Gabpb2, Trmt9b, Sgce, Ppp1r10, Twf2, Zfp27, Nsun2, Mafg,
Ubxn8, Cdkl3, Hdhd2, Ebag9, Arhgap17, Mtnap1, Gmppb, Stx17, Tmcc2, Fkbp4, Zbtb25, Otud1, Hmgn2, Pradc1, Tufm, Cdca3, Bhlha9, Ralgapa1, Zfp114, Gpr137, Prdm2, Cenpp, Amfr, Prr14l, Aurka,
Pcdhac1, Hdgfl2, Sptlc1, Uso1, Bcl6, Oxnad1, Chp1, Tada3, Kyat1, Usp40, Bltp3a, Zdhhc7, Ggnbp1, Pebp1, Pitpna, Pacrgl, Zfp354c, Znrd2, Chd1l, Reg3b, Cops5, Zfp109, Zmym1, Smc6, Fahd1,
Tfip11, Dyrk3, Aff4, Ahi1, Htr6, Atp6ap1, Slc24a4, Kcnc4, Cd55, Cks2, Slc26a11, Smg9, Ctbp2, Rbpj, Zfp971, Npm2, Ggnbp2, Tnfrsf12a, Mvd, Micall1, Klhl17, Git2, Ccdc150, Gcat, Tmbim4,
Atp5pf, Tbc1d22a, Vmn1r4, Gin1, Rps9, Rbm22, Selenoi, Phc2, Snrpe, Ssc4d, C2cd4c, Gtf2a1, Sp3, Morn1, Rpl22, Ccser2, Ism1, Dtnb, Trappc11, Ifnar2, Rttn, Zfp882, Fau, Fzd7, Mbd4,
Pdcd5, Pik3cd, Cox16, Exosc8, Nudt5, Preb, Trank1, Erp44, Tbxas1, Cenpk, Vma21, Rab3a, Gng10, Akap9, Cox11, Tdp2, Rnf25, Wasf3, Imp4, Msh2, Lamtor3, Chst2, Nxf1, Pdhx, Acat2,
Zdhhc6, Srrm1, Hexim2, Umad1, Amd1, Qrich1, Rps27, Tusc1, Mospd2, Tmem64, Timm22, Thoc1, Kcnj12, Mcm3ap, Paqr8, Trappc6a, Ergic3, Rhobtb1, Uxt, Ncbp2, Rprd1b, Dusp28, Cabyr, A830005F24Rik, Ccl25,
Txlna, Psmc2, Zscan12, Ythdf3, Ccpg1, Pelp1, Ica1l, Gse1, Far1, Spata6l, Prrc2a, Brsk2, Ninj1, Coa4, Pno1, Lrfn4, Acr, Snx24, Wwc2, Hilpda, Vegfc, Hs6st1, Ddx31, Shc3, Rps27a,
Sra1, Arnt, Gsk3a, Tmbim1, Shc4, Dnmt1, Ccne2, Abraxas2, Arl4c, Arfip1, Golm2, Zfp408, Fgd1, Dgkd, Tmem79, Lamtor2, Rnmt, Gsn, Cyrib, Zfp82, Rims1, Ctu1, Zfp512b, Arl6, Hsp90b1,
Mknk2, Zmynd19, Lrrc57, Slc45a1, Scarb1, Psma3, Trappc10, Wbp11, Senp7, Nfyc, Hddc2, Med13, Cpsf7, Tmeff2, Cep295nl, Thoc6, Slc4a2, Mrpl27, Kank2, Ilk, Thumpd1, Dnal1, Actr1b, Sart3, Rcc1l,
Fosb, Otud5, Mink1, Ccdc92, Cic, Fis1, Pfn2, Polr2a, Cdc26, Epc1, Mapk7, Mtfr1, Ccdc59, Rpl27, Tmem87a, Rilpl1, Med8, Tceal3, Exd1, Snrpg, Ubc, Tyw1, Zmynd12, Nipa2, Abhd11,
Frmd8, Qtman, Nipal2, Hmcn1, Efcab7, Bzw1, Uhmk1, Gadd45a, Frmd6, Adrm1, Dclk1, Sucla2, Lrriq1, Dnajc21, Slc12a6, Larp1b, Phkb, Gm5134, Resf1, Ldaf1, Gpr12, Krt19, Phkg1, Fbrsl1, Ube2d2a,
Gclm, Retsat, Mapk8ip3, Ppm1a, Mamdc4, Emc10, Gstm5, Enox2, Prdx2, Gpbp1l1, Tomm7, Tmem135, Gps2, Tor1aip1, Cdc45, Or14j9, Ciz1, Ung, Rock2, Zdhhc21, Cnpy4, Dzank1, Abl2, Mrpl47, Nptx1,
Chn1, Hikeshi, Otud6b, Slc35b3, Rnf141, Brox, Dlg5, Eif4h, Naa25, Nfkbib, Dnaja2, Set, Mims1, Cebpzos, Tram2, Ik, Celf6, Tcta, Smpd3, Rsl1d1, Snrpd1, Nudt9, Ralbp1, Fam241b, Rtraf,
Napb, Slc25a17, Fbxo11, Mitd1, Ints5, Alkbh7, Tbccd1, Tmem259, Nsmce4a, Stt3a, Ivd, Cetn3, Spg11, Chek1, Dock7, Ociad1, Kbtbd6, Tab2, Dhfr, Ptp4a1, Mvb12b, Septin2, St8sia3, Slc25a11, Cep55,
Kmt5a, S100pbp, Adck2, Coa8, Cib1, Dcun1d4, Rnf217, Fbxw9, Cope, Peds1, Ciao3, Cyth3, Hdhd3, Cyp4x1, Slc4a4, Ripk1, Gm20449, Ptges2, Kif20b, Rmp64, Repin1, Gm5464, Stard7, Ankrd13d, Tor1a,
Baiap2, Dip2c, 9530068E07Rik, Kpna3, Pheta2, Mark2, Hagh, Thyn1, Ep400, Srpra, Efnb2, Atg2b, Gpr158, Uqcc1, Ccdc171, Tmem198, Nudcd1, Ccnl2, Cep57, Tmem179, Trim45, Psme2, Grik5, Rcbtb2, Relb,
Cacnb4, Sema6a, Inhca, Ift140, Slit3, Prrt2, Chka, Hnrnpa0, Zfp697, Mzf1, Mtx1, Pals1, Smad6, Wdr77, Ahcyl1, Slc20a1, Psd2, Klhl26, Parp2, H2ac6, Wiz, Snf8, Gm20715, Chmp1b2, H3c1,
Lamc1, Secisbp2, Styxl1, Slc16a6, Alox5, Osgepl1, Cbfa2t3, Gabarap, Ttc41, Mrm3, Cep83, Cdc40, Tle3, Babam2, Cops8, Cyb5rl, Acot4, Efna5, Srpk1, Stag2, Cfap298, Septin7, Glrx5, Dnaaf1, Katnal1,
Nsun7, Fam120a, Idh3g, Klhdc10, Triqk, Brwd1, Nemp2, Mfap1a, Rpusd1, Pan3, Shoc1, Zfx, Ythdf2, Arl5b, Ubxn2a, D930048N14Rik, Mpv17l2, Bclaf1, Rps27l, Fbxl6, Sack1d, Thrb, Polb, Ralgds, Capza2,
Chmp2b, Srcin1, Ctnnd1, Drp2, Pi4k2a, Dync2i1, Arhgef40, Mrps10, Polr3gl, Bad, Ddb2, Zfp248, Zfp68, Epb41l1, Inpp5a, Slc7a2, Cd320, Fastkd5, Zfp707, Ppp2r5b, Sod1, Ankle2, Kpna7, Pan2, Agbl4,
Rufy2, Ubqln1, Coro1a, Caml, Supt16, Fhl4, Zfp740, Ppp1r26, Uxs1, Pygo2, Rnf169, Map3k9, Cables1, Otub1, Cdca2, Ldb1, Ssx2ip, Cacng3, Zfp65, Cyb5r1, Bckdk, Zdhhc23, Prpf40a, Pmpcb, Cbln1,
Nmrk1, Anln, Ppm1g, Slc25a27, Lrrc51, 4933424G06Rik, Ddhd1, Cdc42ep3, Mcoln3, Tnip2, Cdh2, Psme3ip1, Timm17b, Actl6a, Cacna2d1, Mettl25, Arid4a, Utp3, Lmbr1, Flna, Gtf2i, Lca5, Ate1, Zfp975, Zdhhc17,
Rnf111, Washc4, Septin4, Ccdc124, Crmp1, Cyp20a1, 1700056E22Rik, Nubpl, Nol6, Zc3h11a, Rrp7a, Abca7, Gm28557, Dram2, Zbtb5, Hsp90aa1, Nt5c, Prdx5, Gpalpp1, Slc25a12, Mad2l1, Zfp708, Dennd4b, Bhlhe41, Zfp1007,
Xiap, Psmd2, Arfgef1, Vps4b, Btbd9, Mapk4, Slc7a6os, Lsamp, Mllt3, Gmppa, Foxj3, Capn1, Pttg1ip, Lamp2, Tfrc, Slc67a2, Scaf11, Trak2, Tm7sf2, Bbs5, Ubr1, Ly6e, Man1c1, Ngdn, Taf6,
Mosmo, Bod1, Gm5475, H2ac18, Lzts2, Laptm4a, Carf, Obi1, Apba2, Smarca5, Cklf, Cebpz, Noct, Rc3h2, Tanc2, Crim1, Rbms2, Mef2c, Pop1, Wdr91, Atp6v1f, Rexo5, Timm17a, Lyrm1, Ripply2,
Itsn2, Zfp105, Ncbp1, Sfswap, Kin, Wwp2, Rnps1, Fnip2, Dgkz, Klhdc8b, Morc2a, Shb, Nrbp1, Abcg4, Gfod2, R3hdm2, Fam78b, Pgls, BC025920, Elfn2, Mtarc2, Abl1, Cfap36, Mmadhc, 4933427D14Rik,
Tpd52l2, Tomm22, Vezf1, Macroh2a1, Zbtb21, Zfp943, Tpt1, Dpy19l4, Ndufaf8, Arl15, Mief2, Acot13, Rhobtb3, Clcn2, Gemin6, Nae1, Cited2, Ttc28, Dis3, Cnot8, Pdcd10, Phf13, Eef1a1, Zfp944, A930002H24Rik,
Moap1, Mrps9, Ccdc15, Ogfod1, Rabggta, Usp15, Myo1c, Sphkap, Mtdh, Atg14, Mynn, Gm29427, Sec23b, Trappc14, Cluh, Gdap2, Surf4, H2ac22, Oard1, Plekha3, Tinf2, Rpl35a, Actr6, Ift172, Tmem183a,
Btbd2, Hint3, Prkd2, Cep97, Rffl, Zc3h12c, Alg5, Armc9, Spag6, Nip7, Atp5f1b, Cinp, Adi1, Camkmt, Zfp629, Wdr41, Brcc3, Pnisr, Nipsnap1, Ldha, Ankhd1, Rida, Septin11, Pigc, Akr1a1,
Pptc7, Ndufab1, Sec24b, Pcbp3, Cog8, Chtop, Spns1, Rmnd5a, Snrpd2, Nfic, Grsf1, Aldh9a1, Rasgrp1, Cep120, Knl1, Pdzd8, Copg2, Zfp786, Evi5, Nrm, Iqck, Psmb5, Gspt2, Actr10, Eef1akmt2,
Dolk, Ppt2, Hnrnpa1, Mfsd8, Mbd5, Lrr1, Mterf3, Gpr176, Slc9a1, Nelfa, Tmed1, Btf3, Pold3, Snx15, Casc3, Ube2e1, Sil1, Rpap2, Safb, Gprasp3, Dnal4, Cisd2, Trim32, Drc8, Alkbh3,
Crebzf, Tcea2, Pbx2, Trappc2b, Fpgt, Tia1, Pls1, Luc7l2, Shc2, Mks1, Aph1a, Snx32, Tmem268, Unc79, Dpysl3, Rpl3, Mgat4e, Mrpl41, H2ac23, Sdad1, H1f2, Glis2, Trp53inp1, Spred3, Kcnb2,
Slc43a2, Oxld1, Fance, Iscu, Acad8, Sh3kbp1, Il6st, Kif2a, Setbp1, Gm20422, Surf2, Myo9a, Scamp4, Mis18a, Agk, Cyb5r3, Yju2b, Slc35e1, Zfp319, Upf3a, Iqce, Becn1, Rtl8c, Slc25a22, Nat9,
Anks3, Sppl3, Bloc1s2, Aamdc, Tfg, Stim1, Kif20a, Tnrc6a, Trmt13, Mms19, Rrn3, Rab13, Syncrip, Mrpl58, Harbi1, Mrrf, Qpctl, Mon1a, Eif3a, Thap4, Setmar, Akt1, Clcn7, Shmt1, Trmt1,
Asah1, Gnb1l, Stil, Vrk3, Ube2h, Ccdc9, Polr1c, Usp21, Uqcc4, Bag2, Ipo13, Rasl10a, Cnot2, Ebna1bp2, Uap1l1, Klhl22, Atf4, Rbm12b1, Tmem175, Tmem94, Xrcc2, Ccdc90b, F8, Lrrc46, Mib1,
Tmed2, Fyttd1, Zdhhc2, Slc35a5, Gemin4, Tmem60, Vps51, Gpatch11, Dzip1l, Adck1, Lrpprc, Ran, Prpf3, 4930507D05Rik, Ctsb, Cbln3, Rela, Peg10, Fam135b, Hdac4, Tmem218, Ggcx, Zfp383, Gtf2f1, Rcor3,
Vps29, Zkscan4, Immp2l, Tex264, Vps52, Mief1, Tbc1d20, Rap1gds1, Ift52, Ankrd17, Slirp, Kctd2, Glud1, Mtmr10, Mia3, Primpol, Pik3c2a, Taf10, Phax, Arl4a, Med22, Sik3, Rfk, Rai14, Fam161b,
Ghitm, Hadha, Zhx3, Phf14, Qser1, Npcd, Usp5, Nenf, Fip1l1, Ufl1, Cbr4, Fam110b, 5730522E02Rik, Chic2, Mpzl3, Slc6a16, Sdk2, Qsox1, Foxred1, Scaf1, Myl3, Nck1, Rfc2, Rab34, Meig1,
Chordc1, Mycbp2, Lgi1, Krcc1, Pnpla2, Spata17, Atp2b1, Ptges3, H2ac13, Gtf2b, Sox5, Polr3f, Tor1aip2, Foxp1, Dusp10, Mta1, Emc8, Asxl3, Ccdc86, Ep300, Irf1, Nptn, Prdm10, Zcchc8, Golga2,
Jmjd1c, Faap24, Hirip3, Apbb2, Prrc1, Gtf2h5, Cep170, Cfap410, Lmf1, Nobox, Zfp524, Slc30a7, Thra, Ptdss2, Leng8, Snx5, Gucy1a1, Ogdh, Cdh18, Zmym4, Ppat, Lmbr1l, Ogfrl1, St3gal3, Baz1b,
Rgl2, Dusp3, Dexi, Ndufv1, Hsdl2, Mideas, Kcnj9, Dnmt3a, Mindy2, Tm9sf3, Arl16, Yif1b, Cnep1r1, Emsy, Pvr, Sars2, Amigo2, Cntrl, Fez1, Dguok, Cdc42ep4, Tsen54, Ralgapb, Rapgef4, Magohb,
Acap3, Taf12, Hpcal4, Bap1, Dusp14, Nubp2, Inpp5b, Phip, Rpa1, Fam222a, Ftsj1, E130116L18Rik, Kpna6, Brd7, Yy1, Shank3, Sez6l2, Naf1, Pex11b, Slc12a5, Als2, Brca2, Nbeal1, Ttll13, Hsf1,
Fancl, Tbc1d10b, Ccdc51, Taf13, Madd, Aftph, Fut9, Fam234b, Cystm1, Ppp2r2d, Nod1, Gpr137b, Elp5, Gm5617, Mrpl49, Taf15, Fsd1l, Slc39a13, Plekho1, Denr, Elk4, Far2, Ajap1, Ppp1r9b, Zzef1,
Naa12, Maged1, Slc25a42, Hdlbp, Fam131a, Tcf12, Adgrb1, Cutc, Ccdc47, C1qtnf4, Phlda3, Troap, Nsun6, Klhl7, Galnt13, Ube2m, Sf3a3, Rdh10, Mbtps1, Rspry1, Eme1, Riox2, Strn3, Lrfn5, Nsg1,
Cops3, Ccdc14, Riok2, Zfp362, Timm10b, Ptprn, Ppip5k1, Agpat1, Smad7, Cdon, Setd2, Pmm2, Pgrmc2, Lrrfip2, Zfc3h1, Aldh7a1, Tmtc3, Map4k2, Mpc1, Xpc, Pced1a, Gfm1, Psmd7, Tmem127, Fbxl3,
Pex6, Klhl23, Cyp46a1, Ube2f, Haghl, Ccdc92b, Trpm8, Gm5447, Fxr1, Cpsf3, Smim7, Gm11175, Ccdc34, Usp32, Zfp763, Abt1, Eci2, Polr2m, Srr, Axin2, Atp13a3, Tox4, Gm2a, Tgoln1, Rab23,
Ptma, Hook3, Shc1, Negr1, Uox, Jup, Lingo2, Cox20, Scaf8, Sptb, Cpt2, Gpn1, Etfa, Rnf44, Gatad2b, Coq8a, Phtf1, Smc2, Arpc1a, Tapt1, Crocc, Smarca4, Cibar1, Ets1, Adh5,
E2f5, C2cd3, Chchd1, Cntnap1, Pdcd2l, Rragc, Atp5pb, Fam90a1b, Lamp5, Fam168a, Dcaf6, Dpy30, Pdgfc, Ccdc43, Nprl3, Zfp169, Pcdhga4, Chd3, Erlin1, Rnpc3, G530012D18Rik, Dleu7, Marchf5, Dbi, Ctsd,
Noc4l, Trappc8, Arid2, Ankrd24, Hacd2, Herc2, Etv6, Tsfm, Dnajb6, Slc25a28, Rpl23a, Nsmce2, Mrpl18, Uspl1, Fos, Rreb1, Impa1, Oser1, Pnrc2, Ctdspl2, Pex13, Tas1r1, Tle4, Zeb2, Def8,
Hspb9, Naa38, Atpsckmt, Napepld, Zscan22, H2bc22, Fam169a, Surf6, Pigp, Cby1, Rpa3, Csnk1g2, Tubb5, Cbarp, Kctd12, Tor1b, Fuz, Odr4, Ephx2, Tax1bp1, Sephs1, Nr3c2, Sdf4, Park7, Rhoa,
Lsm14a, Fam227b, Rap1b, Noxo1, Bend5, Myl6b, Raf1, Scrib, Rnf19b, Gatc, Gm20517, Hspa2, Mtfp1, Mlst8, Pip4k2a, Elovl2, Washc2, Idh1, Apba3, Slc19a2, G2e3, Rtkn, Smarce1, Cox15, Pafah1b2,
Gorasp2, Phrf1, Pomp, Ssr3, Rcc1, Srpk2, Poln, Xrcc4, Zfp60, Ywhaq, C730034F03Rik, Pnkp, Got1, Sirt1, Anapc4, 4930519P11Rik, Spag4, C2, Bicd2, Gm27029, Atf1, Chkb, Trim8, Hnrnpu, Paip1,
2610008E11Rik, Cplane1, Ttc33, Gosr2, Fzd3, Ntrk3, Ttc39b, Slc36a2, Donson, Gm27021, Zfp609, Tmem116, Chd4, Mxi1, Rbpms, B9d2, Uqcc6, Sass6, Zcchc14, Banf1, Mtf1, Fbxo21, Myl6, Dalrd3, Cars1,
Nsun3, Prkar1b, Rilpl2, Snx17, Anapc11, Cda, Retreg2, Rex1bd, Asb1, Abhd3, Agtr1a, Atrn, Naa60, Kat14, Vegfa, Rfxap, Fam133b, Nsl1, Tlk2, Nipsnap2, Rnf14, Zfp553, Trp53bp1, Washc1, Dusp7,
Serpini1, Iqsec1, Zfp558, Vgll4, Cdk12, Pdilt, Nckap5l, Ccsap, Nfe2l1, Acot7, Rere, Letm1, Sh3yl1, Agtpbp1, Hdac7, Ppm1d, Cldn12, Gpn3, Inpp5f, Ccdc18, Spout1, Gpank1, Dhrs11, Drc1, Golga3,
Hnrnpk, Fbxw4, Zbtb47, Bcl7a, Mcph1, Plcb1, Acox1, Krt7, Sh2b3, Csnk2b, Parg, Fnbp1, Tut1, Maml1, Tcte2, Dpm3, Rnf123, Kif13a, Zfp148, Tsr1, Tmem44, Btbd1, Phf7, Pole2, Actg1

Transcription factor: Rai1 (retinoic acid induced 1)
